# Tissue expression cluster 49: Non-specific - Transcription

Organism: Homo sapiens
Source: Human Protein Atlas

Genes (129):
AAAS, ACTMAP, ADAT2, ALPK1, AMBRA1, ARL17B, ATAD2B, ATP13A1, ATP6V0A2, BANP, BARD1, BRWD3, BX004987.1, CASZ1, CCAR1, CDK2, CHD8, CLN6, CNOT2, COP1, CPNE1, CREBZF, CTDSP2, CYB561D1, CYP2R1,
DDX52, DENND6A, DIDO1, EED, EIF2B1, ELK4, EXO5, EXOSC10, FANCG, FAS, FBXL12, FBXO46, FOXJ2, FTSJ3, FUBP1, GON4L, GREP1, HDAC7, HNRNPA3, HNRNPM, INPP5B, INTS5, ISY1-RAB43, JMJD7-PLA2G4B, KDM2B,
KDM5C, KHNYN, KIN, KRI1, KRT84, LRCH1, LSM8, MBD6, MED17, MTA2, NEMP1, NFATC2IP, NSMAF, NVL, ORMDL1, PAN3, PBDC1, PCNX3, PHF12, PNN, POLM, POM121, PPAN-P2RY11, PROSER1, PRPF3,
PRRC2C, PUS1, RAD9A, RAVER1, RBM25, RBM4, RNF113A, RNPC3, SART3, SF3B1, SIRAL2, SLC7A6OS, SMCR8, SMYD4, SRSF1, SRSF2, SUSD6, SZT2, TBC1D8, TCERG1, TET3, THOC2, TMSB10, TOP3B, TP53AIP1,
TRIM25, TRMT44, U2AF2, UBE2I, UBTF, UGT3A2, USP20, USP21, VPS16, WDR55, XPC, ZBED5, ZBTB25, ZBTB40, ZKSCAN8, ZNF224, ZNF266, ZNF284, ZNF316, ZNF324B, ZNF384, ZNF526, ZNF587B, ZNF589, ZNF606,
ZNF700, ZNF740, ZNF90, ZZEF1
